Structure: subcommissural organ
Species: Danio rerio
Database: Alliance of Genome Resources curated wild-type expression
Description: Diencephalic nucleus that is part of the synencephalon, is located adjacent to the caudal commissure and contains ciliated neurosecretory ependymal cells. From Neuroanatomy of the Zebrafish Brain.
Identifier: ZFA:0000683
Synonyms: SCO
Parent terms: is a diencephalic nucleus; part of synencephalon
Aspect: zebrafish anatomy

Genes expressed here (8):
- chl1a (cell adhesion molecule L1 like a): (Larval:Protruding-mouth, RNA in situ) PMID:32902807; (Hatching:Long-pec, RNA in situ) PMID:32902807; 1 more
- itgav (integrin subunit alpha V): (Larval:Protruding-mouth, RNA in situ) PMID:17626277
- maoa (monoamine oxidase a): (Adult, RNA in situ) PMID:16917825
- sspo (SCO-spondin): (Hatching:Long-pec, immunohistochemistry) PMID:32386528; (Larval:Days 21-29, immunohistochemistry) PMID:32386528; 4 more
- spon1b (spondin 1b): (Pharyngula:Prim-15, RNA in situ) PMID:9441663; (Pharyngula:Prim-25, RNA in situ) PMID:9441663
- cfap52 (cilia and flagella associated protein 52): (Hatching:Long-pec, RNA in situ) PMID:17394468; (Pharyngula:Prim-5, RNA in situ) PMID:17394468
- foxj1b (forkhead box J1b): (Larval:Day 4, RNA in situ) PMID:30612902; (Hatching:Long-pec, RNA in situ) PMID:30612902
- foxj1a (forkhead box J1a): (Hatching:Long-pec, RNA in situ) PMID:30612902; (Larval:Day 4, RNA in situ) PMID:30612902
